# Main olfactory bulb

Organism: Mus musculus (genes given as human orthologs)
Source: Harmonizome dataset Allen Brain Atlas Adult Mouse Brain Tissue Gene Expression Profiles
Set type: tissue
Association: gene-tissue associations by differential expression of gene across tissues
Measurement: gene expression by in situ hybridization

The main olfactory bulb has a multi-layered cellular architecture. In order from surface to the center the layers are: Glomerular layer, External plexiform layer, Mitral cell layer, Internal plexiform layer, Granule cell layer[WP]. (Uber Anatomy Ontology, UBERON_0009951)

High expression (926):
GRIP2, ALX3, APOLD1, CDHR1, FRZB, GCNT1, SALL1, CLDN5, RHOBTB3, JAM2, NMB, OTOP2, AKAP13, FBLN2, SALL3, ADCY8, DDX17, FOSB, KIAA0513, EOMES, PPFIBP1, FAM184A, PSME4, FGF8, ZBTB38,
PRSS36, LGR6, FILIP1L, SCYL2, LGR5, UBA7, HEYL, FAM20C, INPP5J, DYRK1B, FSTL5, PHF2, NAV1, ABL2, PCBP3, HEY2, SCN10A, MAP3K1, GPSM1, CCL11, PCDH10, KANK3, PLEKHA1, NTN4, CDKN1A,
CACNA1D, EVI5, SLC27A1, SNX7, LRRC55, HOMER2, SEC24C, NPFFR2, TSPAN15, LAMA3, CACNG5, PLEKHA5, ADGRG1, EEPD1, SP8, TXNRD3, ASIC1, PPM1J, GARIN2, CCDC88A, SYT10, ANKRD34C, OPHN1, CTBP2, HYCC1,
URM1, KIFC3, TNPO1, DLGAP4, FYB1, TJP1, ANKDD1B, ITGAV, PPP3CC, ZEB2, CSDC2, GAREM1, CLN6, FURIN, PITPNM3, KDM5B, GALNTL6, ISLR, CNIH4, PACSIN2, CCDC33, PBX3, GRB2, FAM171B, LRP4,
PPIC, COL24A1, LUC7L3, IPO13, PTN, ITGA6, PCDHB15, INSYN2A, NRIP3, CARNMT1, GNAI3, PTPRO, AMIGO1, TM6SF1, TH, CDH4, INHBA, MTOR, CIMAP1C, SYNPR, PPM1E, PRIM1, KCNB2, MACROH2A2, CASP2,
PIK3R1, AMPD2, HES5, PLPPR5, IST1, SCAMP2, MED26, RAP1B, RASA3, HMGN1, SERINC5, APC, LRCH2, RASA4, FLVCR2, DMRTC2, RASA2, MAP6D1, PRSS23, PTEN, AGBL5, SIPA1L1, CDK11A, KIF2A, PLEKHO1,
CACNG7, NDNF, MEIS2, GSE1, NRARP, ANKRD45, OGFOD2, CAND2, KLF12, KDM6B, TMEM35A, XPNPEP1, PALM3, SLC12A6, CNTROB, OSBP, GNG4, TSHZ1, TMCO6, GDPD4, ST6GALNAC3, C11orf96, GID4, NRSN1, MGME1,
RASA1, PURG, DEPTOR, SOX4, SCGN, FGF12, CDIN1, CPA6, OR10W1, TRA2A, ADAMTS19, ZDHHC18, GRIP1, DCLK2, PROK2, PNISR, SERPINE2, GRIK3, SDR42E1, TMEM234, CPNE4, EML5, SEMA3C, C1QC, LHFPL6,
PLEKHA2, SIM2, CCN2, KCNAB3, PLP2, LNPEP, LHFPL3, HCN4, STOX2, TTPAL, TMEM106B, DNMT1, ADIPOQ, PSMB11, ADAMTS5, IGSF3, NOCT, SEMA6A, CAPN6, LANCL3, GRIA4, TEX38, SSB, CYP2J2, SEBOX,
DLX2, SASH1, NRROS, CLK4, ZNF516, RAB3B, DACT1, RALGAPA2, HNRNPH1, DSCAML1, PENK, CNPY1, PURB, SRRM4, AKAP8L, DCX, SP3, MMD2, NCOR2, BRF1, TBX6, CCR3, SCUBE1, NET1, TSACC,
SLC16A8, USP6NL, FOS, TMEM266, NTRK2, TAFA3, NPY, NPR1, CDK12, ZNF608, ARHGEF11, TAB1, PACSIN3, PYGO1, KIRREL3, SRGAP3, SEMA6C, DLL1, METAP1D, PCDHGA11, PTPN9, CHML, RGR, GJD2, FAM135A,
ZNRF1, ASIC4, ZNF12, SH3BP4, CDHR5, FOXF2, MPP2, OMP, TREM2, BSDC1, CLIC1, HOXC12, ATP1A2, LRP8, FKBP15, IQCC, TARDBP, ZNF664, MIDN, CCDC134, CEP57L1, CNN3, SP2, HDAC5, HDAC4,
TRDN, APOOL, XRCC3, MITF, PDE4DIP, MAMDC2, ANKRD52, DISP3, TRPM5, AIG1, KIF26B, RAPGEF3, PRIMPOL, KDM5C, ZNF143, PAX6, CD2, ABCD3, ZNF598, ZNF775, MXD3, NFATC1, CDCP1, INPPL1, CSNK2A1,
SOST, CACNA1H, TRMT9B, HHEX, STXBP6, NUP153, H2BC4, CXXC1, CBY1, DDX6, COL6A1, TNRC18, BICRA, PCDHGA9, IRF2BPL, OTUD6A, EYA3, ABR, HMGXB4, TP53INP2, SELENOP, RAD17, LRRC1, RSBN1, ADRA1A,
DCHS1, ROBO2, WNK4, H2AC25, MAPKAPK3, CPNE8, AMELY, SNAPC4, CNRIP1, BNIP5, METTL2A, KCNF1, CRHR1, TXLNB, JUP, SEC14L1, PCDHGA10, GREM1, CASK, CTDSPL, XRCC1, PSORS1C2, KMT2C, CIC, GRIK5,
MBD2, SHANK2, ZNF729, TBC1D22B, STXBP3, FAF2, JARID2, POLR3B, PAPOLG, PTGS2, ART1, KCTD21, STRBP, SRSF2, CTDSP1, EPC1, TMA7, ZNF462, PCDHA7, SLC9A9, RAPGEFL1, FRS2, PPT2, CSNK1A1, KDM6A,
PCDH20, PDE1C, CHMP2B, CDC42SE1, ADAMTS9, IQSEC3, GARIN5B, LUC7L2, RAMP2, TASOR, TNFAIP8, FAT3, AJAP1, MBD6, ZDHHC13, CIZ1, TLCD3B, SERPINI1, SLC12A9, CNTNAP3, TEX46, SYK, NFXL1, IGFBP5, GAPDH,
LGR4, UBR3, GP1BA, PEX26, ZKSCAN3, CD300A, SLC2A12, NUP107, OR1Q1, IL1RAPL1, SORCS2, OR4D6, GRIA2, DNAJC11, PHF6, B4GALNT2, ZC3H4, FGD1, TBX2, RRAGD, AZGP1, VSIG2, ZNF276, SHB, SNX24,
CHST11, ZSWIM9, C8A, RBM20, MMS19, TNXB, LMNB2, TCERG1L, TMEM168, OXSM, PATL1, RSPO3, KCNH3, SQOR, FMN2, KIF2B, SS18, FYN, IGLON5, CALHM6, MYORG, RNF181, SPMIP10, PPP1R3C, CLDN7,
TIMP2, PUM2, EHD2, CSGALNACT1, RGCC, YES1, AFG2A, RAB11FIP4, TRH, SLC1A3, RTL6, ZMIZ2, BPTF, UNK, HSD17B14, ZNF3, ABCA1, SON, DNAH11, MED13, CHST15, PLCG1, CDKN1B, SSC5D, ROBO4,
NR4A1, PTGR1, GAPT, DHX40, SACK1B, LIX1, TCP11L2, ZNF146, PID1, LY6G5C, TP53BP2, BCLAF3, VAMP7, BCL6B, MMP25, TSLIG3B, MBOAT2, FOXN4, CLCN1, PRCC, ADGRB1, DNAL4, SEC14L2, ANKFN1, CELF2,
NAV2, TRIM24, WLS, AZIN1, NAB2, KMO, ZNF385A, PLSCR4, ABHD13, SLCO5A1, TMEM132D, PKNOX1, ZNF518B, DECR1, LMCD1, TSPAN4, TNIP3, LRRC2, TOP1, BRCC3, STK38L, MLST8, ZNF385B, NAB1, ISX,
IRF4, ZNF202, ZBTB40, HTRA3, GLDC, LY86, TBX21, MCPH1, NUP93, RASL11B, SEMA3A, AMZ1, PIWIL2, RBM5, SMARCE1, CTBS, MYOD1, DLX1, MRGPRG, KCNA4, TMOD3, IFIT2, GPRC5B, KLF3, NEUROD2,
SOX30, KCTD12, MANSC4, C5orf34, OR10P1, ACVR1, NHERF1, RAI2, DOCK10, PKN2, KCNJ3, KLC1, CMIP, ACVR2B, HOXD12, PLA2G4B, PLEKHM3, SV2A, GABRB3, UTP18, ANKRD23, ELL3, SOS2, PLA2G5, NHERF4,
PCDHA10, ZFP36L2, MAGEA10, PICK1, LDB1, PPP4R1, CD37, CARMIL1, CEBPE, NRTN, PRMT2IP, CHST4, RAP1GAP2, NAT14, RTBDN, TEX2, NALF1, PTX4, SLC4A4, RRH, TET1, C1QA, RAB20, SMARCAD1, PROKR2,
CDC42SE2, ZNF583, XPO5, SNTG2, DGKE, WIZ, CERS6, MYBL2, SESTD1, FN1, ALG8, TMEM139, ANAPC1, TICAM2, REV3L, ZBTB12, CDK13, PM20D1, ZCCHC8, PAN3, RGSL1, GUSB, ANO4, GYPC, PEX11A,
CNOT9, CACNB3, B3GALT1, PCGF2, KCNK18, KCNH5, MNT, CDC42EP3, CDCA8, DBX2, DERL3, LCAT, FMOD, ZKSCAN5, TMEM243, PRDM14, SH3RF1, SLC25A19, ERVFRD-1, TMEM52B, DOLPP1, MFSD11, HCN3, PLA2G2E, DLG2,
KNG1, MKNK2, BMF, SBF2, HIVEP2, SPATA13, CBLL1, VAMP2, GLIPR1L2, HTRA1, RAB11FIP3, PCDHB8, TNFRSF19, TTC28, TBX3, RUFY1, ACR, DUSP9, BTG2, FFAR4, YPEL2, SLC22A25, OSR2, CACNG2, B4GALT2,
EVI2B, MEX3D, KAT6A, POGK, PIK3IP1, GAD1, SMOC1, DUSP14, GALNT4, TLN1, HDAC9, HDDC3, ACKR2, HEXB, GSAP, REV1, VSIG4, VTN, PLIN2, TXNDC16, ACSBG1, GFY, ANKS4B, SERTAD4, MAPKBP1,
CDK2AP2, ZSCAN12, KY, PTPN13, PDE5A, RHBDL3, GUCY1A1, PRRC2C, MORC2, CXADR, CCDC171, A4GNT, ISY1-RAB43, CCNT2, SYBU, PPP1R16B, RAB37, ATP8B2, SLX9, SMAP1, CALB2, TIMM29, NPAS4, SLC25A21, MPEG1,
TMEM131L, CLPS, HOXC13, DRAP1, NCOR1, POLD3, CHERP, CHD1, ALK, BACE2, FAM124A, STK40, PALM, WNT7A, KITLG, TSSK4, PAX2, PLA2G2D, SPHK2, NTN3, PCED1A, SARM1, CEP120, ARRB1, RELN,
ROM1, OR11A1, NOTCH2, TKT, PTPRZ1, COMMD7, THBS2, TLE2, CD68, PTGES, HBP1, TAF15, C1orf159, TMEM100, ZNF512B, CYCS, ANKRD60, IFT140, WBP1, CCSAP, IBTK, MAML3, BATF2, FZD5, UBE2E3,
EPAS1, KCND3, ZFYVE1, PHF3, ZBTB7C, KHDRBS1, SERTAD3, SYT6, CHD3, ERC2, PRP4K, C11orf65, CARD6, SMARCD1, VWA1, AGTRAP, JAK2, PCDHGA12, PRSS27, SUZ12, LYSMD4, PRDM16, CELSR3, SEMA3F, ID3,
DENND2B, PI16, TTYH3, PIM1, MED9, GJA1, UBP1, BTG1, EVX1, NPVF, RAF1, YPEL4, FCRLA, TIPE2, SYAP1, IMPDH1, DENND5B, FAM163B, OR1L8, NIPBL, HNRNPL, CAMK1, HCAR2, QTGAL, SNAI1,
RBM7, XYLB, HOXA10, ZNF711, KDM3A, RPS6KB2, ETFDH, LACC1, CLVS1, PNRC2, NCF2, PFKFB2, ZNF236, ATP11C, ZMYM4, SEMA3G, FKBP5, ANO6, TSN, PCDHGA8, CXorf66, C1QTNF4, SLC30A2, H1-0, AQR,
GJD4, SLC30A10, INTS6L, ARHGAP31, SLC22A3, SIX2, SPATA31G1, INTS6, IGFBP2, UBALD1, RPTOR, FRYL, GPR61, CHST14, FOSL2, ITFG2, UBN1, BEST2, PIK3CB, GRXCR2, SLCO1B3, RNF223, ITM2A, ADGRF4, CEP63,
ARHGEF1, DAXX, SAG, MBD3, RSPH6A, STKLD1, PRSS57, PLXNA3, MED23, ARHGEF12, ATXN7, C1orf198, STOM, SFI1, RETN, ASXL3, CDH20, DYRK1A, VPS37D, CYTH1, HADH, DIO2, ZSWIM6, CCDC57, PLEKHH2,
EHMT1

Low expression (659):
PRKCA SUMO3 HTR1B EPHB2 ATPSCKMT SLC39A11 TEKT4 SLC6A18 CEACAM1 NRF1 FBXL18 SMPDL3B GTF2H4 AGRN MPHOSPH6 PTPRCAP CUTC TIMM8B RAMP3 PGLYRP1 KPNA3 C14orf39 TAAR9 ELK1 CYS1
CERS3 YWHAB GPRIN3 FRMD5 KLHL26 MIB2 CER1 PPID IL12A TESMIN TERF2IP TELO2 MAPK9 RRAGB GMPPA LYPD6 NR1H4 IL10RA SSBP3 TEKT3 INTS3 MMAA BCAM TBATA SLC71A1
NPAS1 EML1 RGS18 APBB1IP CHRNA1 GOSR1 FAM135B ACKR3 TRIM3 AFF3 STAT5A ANGPT4 PLSCR3 HPCA SRP54 SLC30A7 VCAM1 HMX3 SLC17A4 EPHA8 ACTR3 MEGF8 PHYHIP AKIRIN1 SLC24A1
ADAMTS3 DOP1B RPL26 NRL CDH7 TNFAIP3 SLC35H1 ACSM5 TAPT1 ANKRD44 PRPF4 RNASE11 WNT9A CHP1 UBFD1 RPH3A PHAF1 DVL1 MAP4K2 ECEL1 PON3 DHRS1 RGN ALG6 CORIN
CHRNA4 CPT1C IGFALS CDC5L PTPN18 ROCK2 CEP57 PSMB1 CCDC136 PBLD ADGRG6 DNAJC25 SMARCA2 ETFA AKAP6 SGTB AGTPBP1 GABBR2 OGFOD1 TMED1 TMPRSS15 EPHB4 BST1 PPWD1 ATP5IF1
PRXL2B KDELR2 PDCL3 MANBA NUDCD3 ZCWPW2 ASPG G3BP2 BATF BEND6 QNG1 ACY1 MIA COX7A2L CMTM4 STK17B E2F3 HSPB8 APMAP MCAT PGM2L1 SSR1 ACSL1 PRKAG2 ENGASE
NIT2 NGFR ABRACL CFAP20 SSTR1 LOC101928761 MAEA CCL4 RTP4 USP33 FLOT2 ZNF524 POT1 NCAPH2 TRIM32 LGALS1 ELOVL7 MARCHF5 ENDOD1 DAD1 DAB2IP HSPD1 LOC100129361 FECH ME1
RLN3 VPS41 TMEFF1 RAB6B PAFAH1B1 POGLUT1 ATP8A2 MYL2 POC1B KCNJ13 SMIM5 SST AKR1E2 CHIT1 NINJ1 PDLIM1 AURKA UGT3A1 HERC2 KREMEN2 EIF4G3 PEMT PKIB KAZN ABCA3
CR1L KIFC2 TACR1 ALDH18A1 SLC25A33 TPRG1L SPOCK1 MRPL37 MCAM TOR1AIP2 MRPL35 ARL1 MAP3K5 SRI EPHB6 QTRT2 DGCR2 TOMM34 GMFB RNASEH2C CUL4A TAS1R1 COG7 RPS6 ENTR1
EDF1 EPHA7 TDRP AGPAT2 APOBR GPR176 RANBP1 GRK5 CTTN NDFIP2 POLG2 TAF1A HMOX2 KISS1R FAM120B VPS13C ITFG1 RAB9B INO80D TFR2 ADNP2 GUK1 FADS3 SIX3 RGS2
PSTPIP2 GSK3B NIPA1 NDUFS8 ADGRG7 MRPL20 MYADM RBMS3 ADAM9 SEPTIN10 BLOC1S6 PDK3 MSMO1 TRAIP NEFL B4GALT3 ZDHHC1 RCHY1 CRACR2A BIRC2 CHD2 SCN4B CYB5R1 HSPBP1 MFAP5
WSB2 CYFIP2 MIA2 NDUFV2 BMAL1 ANLN CLDN23 SLIT2 RFTN2 ADAM23 MPC1 GGN NPAS3 ELF4 SUMO1 OPRL1 DUSP26 OR5A1 JAG1 NAE1 C4orf50 GJB3 RGS16 BNIPL SAMD11
AKR7A2 NDUFA2 MEGF9 ZNF616 E2F6 KLHDC10 OPRK1 OLA1 CABP7 TXNDC8 SIAE SPRYD3 GDPD2 ATMIN ARRDC3 LHX1 TFPT PPAT UBXN10 OR4D5 FANCI TMEM72 TRAPPC12 CAPZB DNAJA3
LMTK3 GNPNAT1 HSH2D KCTD10 LTN1 TMC6 AP2M1 SDR39U1 EEF1AKMT1 GRM3 IGFBP3 ACOT13 LEPROTL1 PTGES3 GALNT9 COX16 EVPL BIVM ABHD14B NCKIPSD SYT2 CEP250 HGSNAT AFP TRPV6
MAP2K3 MAPK8IP1 MAGEL2 RNF130 CHID1 DDT EIF3G RPS24 NMNAT2 PALS1 PAQR7 USP14 MAPK8IP2 SEMA4F GNG13 SPACA7 CD99L2 XPO7 SSH3 SATB1 MRPS34 UBQLNL HDX MPP1 CAPRIN1
MAPK10 FZR1 TNC CABYR TMEM54 CYP26B1 POLR2F SLC6A15 ANKRD13D CHRD DTNB DIPK1A ATG4B CFAP70 SULF1 COLEC11 RGS3 IFTAP ZNF593 ADAM15 CFAP43 USP20 STOML2 GATAD1 CDK1
KLRG1 DRC4 MPDZ RETSAT MKLN1 LDAH EFNA1 NPDC1 JUND SNX12 EIF2B1 WASHC3 PANK4 NCKAP1 UIMC1 DNAJA2 GYS2 CDC16 B4GALT6 NDUFB2 UCP1 KIF22 KLC2 KLHL21 RHBDD2
GCA DKK2 RPL6 PNMA5 GBX2 ANKRD24 NEU4 SYCP3 PANX2 MBNL1 VAPB LTB4R MAP3K8 CMA1 OVCH2 CNR1 GTF2B FAM3B ADGRL2 PTCHD3 NENF LPL AP3M1 PSEN1 VDAC3
OMG SLC9A6 RP9 MAGEE1 HOXD10 TM2D3 PTPN5 MFSD6 SEC61G UCHL1 STX18 IER3 CSTA H2AZ1 DRC2 COLGALT1 DDX19B NCALD LIMK1 PKHD1 ARMC6 DSG2 DYNC1LI2 LRP1 SLC35A4
DPYSL4 ACER3 CCDC68 CCDC39 SYNDIG1 SKP1 PDCD6IP SDHD MAP3K12 REEP5 SART3 STIM1 RUVBL1 MYCBP2 RPS10 KHDRBS3 EIF3D CTPS1 KATNA1 SPINT1 DPCD CFL2 UHMK1 ZNF706 CACNA1B
MAD1L1 INIP CRB2 CPEB2 HSPB7 NPB HAX1 DIP2A NSG1 SH2D5 MPC2 MASTL NEURL1 MMUT SLC35A5 SLC1A6 CAB39L CLCN6 GSS RTL8B RNF170 ISCA1 DCST1 SPINT2 KLF7
ESD HP BAX ACAD9 KAT14 NOP56 ASL TMEM67 SUCLA2 RPS4Y1 TRAPPC4 HIGD1C CST6 TEX26 CACNA2D3 LRRC75B LAMP3 SIRAL2 PNOC NFX1 CRYZL1 ZNF354B MEA1 WDR45 RPS7
STMN4 DONSON GNAO1 UBQLN1 HECW1 SPATA2 MOCS2 CAPRIN2 GPR37 RPS8 TSPAN6 CYRIB HSPH1 MIS18BP1 ATP5MF NCOA7 SIPA1L3 MFSD1 NAF1 FLNB ALG2 RBM14 PPFIA3 TAF9 ATG16L2
CPB1 WWOX WIPF2 SUPT3H TAGLN3 SPAG5 AKAP3 ALS2 TRABD BCAP31 NDUFS1 PGR TSLIG3C SIN3B SLC25A41 TRIM50 COX14 PUM3 EPPK1 ALKBH6 P4HTM SLC36A4 MRPL22 PPFIBP2 CHCHD4
TTC27 RPS23 IDH3G SUPT16H SLC30A5 HGH1 PYCR3 TLX1 RNASE6 KNDC1 DUS1L ZP2 FAM149A FAM110C SPTLC2 C18orf32 FDX1 DMAC2L GRK2 OR4B1 LRRC69 RARRES1 CCDC25 GRAMD1A MRPS18A
SPNS2 TAGLN2 LY6G6D TEKT1 CNN1 FBXO10 NEUROD6 PDP1 GNG2 TSGA13 YIPF3 CEP170B DBNL MTMR10 TCEA2 LIMS1 ZNF483 EI24 SFN PTPMT1 ATPAF2 EXOG POLE3 ITGB6 OR56A3
LAMTOR2 ECE2 BNIP3 PTTG1 CYB5A SLC31A1 CMPK2 SEPTIN7 PRELID1
